Factor: Crtc (CREB-regulated transcription coactivator) (part 2 of 2)
Species: Drosophila melanogaster
Database: GTRD 18.06
Method: at least one ChIP-seq meta-cluster of the factor in the promoter, -1000 to +100 bp from the transcription start site

Bound genes, continued:
Myd88, CG33523, Nep1, jp, rut, CG42675, FBgn0261381, wg, CG5973, Csk, ChAT, CG9436, noc, mRpL11, kud, CG15717, CG31200, CG33268, axed, snoRNA:gcl-a, Hsc70-3, Atxn7, Alk, Try29F, lncRNA:CR45668,
Pino, eRF3, CG2059, Rh7, Dlip3, Glut1, lncRNA:CR43493, CG2246, CG9992, sni, CG42380, Stt3A, DAAM, btz, CG10147, comm, lncRNA:CR44498, CG14757, CG13807, CG31445, Spn42Dd, ine, noi, Nlg3, Tmtc3,
CG43229, bou, CG33635, Gbp1, CG43850, SP1029, mRpL13, CG32333, hppy, Nup93-1, D2hgdh, wwk, Daxx, CG12768, px, N, CG3328, CG31705, knon, Dyro, eg, CG10559, fy, trio, asRNA:CR44892,
CG46315, InR, RpS10b, CG2258, Sox15, TfIIB, l(1)G0469, FBgn0028974, FBgn0058178, lncRNA:CR44506, Usp30, lncRNA:CR46035, Sap130, CG8173, CG7582, Srrm1, CG13334, GlyT, POSH, CG12290, Tpr2, EbpIII, Rchy1, snoRNA:Dek-a, caly,
kirre, Ino80, RpL7-like, ct, Tsp42Eg, lncRNA:CR44276, sob, Pex16, NUCB1, CG14995, tRNA:Ser-GCT-1-1, pxb, fz3, olf186-M, lncRNA:CR45418, wor, CG5098, Ak3, asRNA:CR44850, ATPsynbeta, Hsp22, GILT1, CG6299, mbf1, plum,
NaCP60E, CG12896, drongo, CG33090, Sema5c, Hmr, psidin, CG12531, CG44194, CG13390, CG15760, GstE1, smash, bun, Toll-6, CG34228, CG2201, clu, asRNA:CR43875, Hayan, CG4297, pippin, Inos, CG42784, 14-3-3zeta,
Vinc, CG9815, Targ2, Atpalpha, pigs, cwo, CG15747, Naxe, Xrp1, lncRNA:CR44206, CG8861, aus, GstE12, Socs36E, CG30015, rho-7, tud, ttk, coro, CG8679, Hibch, red, CG45218, Pif1B, CG32032,
CG12811, CG10510, Fatp3, CG15202, Spn27A, shakB, Fmr1, Notum, ERp60, Sfp26Ad, CG12237, Mipp1, PKD, Nup37, CG34242, RhoGAP100F, Tango6, Chc, lncRNA:CR45914, Con, nmo, sty, PDCD-5, Rbsn-5, Adss,
Moca-cyp, blow, CG11951, CG1907, mid, CG5002, CG8155, CG17786, Mtl, Drl-2, bves, tRNA:Ile-TAT-1-1, RpS21, PlexB, CG43103, CG9932, Fpgs1, Ugt303B2, CG44774, CG9689, cv-c, fwd, FBgn0038421, CG14442, dally,
beat-IIIa, CG15083, CG3842, Pc, sea, tRNA:Lys-CTT-2-1Psi, pre-mod(mdg4)-AA, nahoda, hoe2, Mpp6, Hil, MFS10, unc-5, CG17292, CG5707, CG3726, Chd1, CG4607, CG5151, Eaat2, CG8298, Adhr, CrebA, mir-274, EMC6,
spidey, HDAC6, CG15771, Pep, CG46308, rdgC, bbx, MFS14, pb, Atat, lncRNA:CR44748, Mkp3, mir-2493, modSP, Wdr92, Rpn13, lncRNA:CR44784, CG42699, CG9646, NetB, lncRNA:CR42862, nebu, E2f1, CG8034, CG12402,
CG9813, JhI-21, Pgant5, asRNA:CR44866, spz3, CG5339, otk, tRNA:Trp-CCA-2-6, CtsK1, Syn, Oda, Tes, CG4970, PolrMT, JMJD6, Ten-a, Pfas, CG14434, nwk, dnc, CG7694, Unc50, CG10628, snoRNA:Me18S-A425, melt,
fid, CG7656, Uhg8, yellow-c, exex, CG16972, CG12112, FucTB, CG42541, CG42260, lncRNA:CR43900, CG5087, CG17681, CG13921, mGluR, Tet, asRNA:CR45121, MCTS1, salm, SLC5A11, Sec23, MRP, stau, east, su(r),
alien, Blos3, Sptr, Tie, Eip74EF, Nost, tio, Cyp12a4, DCTN2-p50, CG4199, snoRNA:CG43051-a, mmd, CG13685, snRNA:U1:95Ca, AttA, kek1, nuf, Kap-alpha3, CG46310, pyr, raw, AnxB10, SKIP, Alh, lncRNA:CR44758,
tRNA:iMet-CAT-1-4, CG3788, mwh, CG32982, Dyrk3, CG2698, crc, Brms1, snoRNA:Me28S-G2173, larp, lncRNA:CR44317, Hers, Fas2, CG17839, Hsp26, mrn, path, CR43142, asRNA:CR44367, CG6693, pum, r2d2, PCB, shg, beat-Ib,
reb, Vha16-1, CG2712, Hrb98DE, Lpin, CG3808, Gp93, sqh, CG31638, CG33111, CG31279, Taf7, Eaat1, Pfdn6, GstZ2, CG43121, Pfrx, CG14050, chas, Coq4, Mdh2, KLHL18, lncRNA:CR44400, CG18507, LManI,
lncRNA:CR46004, FucTA, CG10055, apt, lva, CG44837, Sdc, Abd-B, GLS, Mon1, mtd, SREBP, asRNA:CR43426, Mpc1, CG4404, CG14085, CNBP, CG10713, fz, unc-4, Gdap2, Dhx15, kuz, rdgB, CG13551,
rdx, rdgBbeta, Pvf1, CG10581, CG45085, CG1941, nudC, Phae1, Axn, CG10962, Gbs-70E, ari-1, CG10321, CG10011, CG17490, egr, CG7530, asRNA:CR44429, grh, CG5676, lncRNA:CR45168, CG13917, CG14186, Rim, Nak,
Irk1, B4, hbt, Sara, Elovl7, fry, SC35, sky, CG11791, fax, disco-r, mirr, Tapdelta, wit, asRNA:CR45520, CG17294, lncRNA:CR45566, rib, Msp300, spen, AP-1sigma, Ih, Bet1, tefu, Rlb1,
Ptp99A, CG44006, TRAM, Gdi, CG42564, Pcyt1, Gsc, Nplp1, Dfd, ctp, uri, Drak, SMC2, snRNP-U1-70K, NimB2, E2f2, CG15611, His3.3B, CG7369, otk2, lncRNA:CR32218, Ndf, Dscam2, Phf5a, Kcmf1,
Pde6, Mcr, CG10949, klar, CG16798, mir-279, Nagk, lmgA, lncRNA:CR44978, CG5381, CG34140, mura, mir-275, qsm, ago, RhoGEF64C, EcR, CG42402, lncRNA:CR45109, CG1998, alph, Gfat2, Myc, tRNA:iMet-CAT-1-5, Hsp27,
CG1677, Elk, betaTub56D, ed, hrg, CG4133, pirk, Dscam3, lncRNA:CR44889, AhcyL2, cib, CG33453, mTTF, Sk1, CG17327, CG10307, snoRNA:Psi28S-2949, FBgn0264816, CG34033, Dr, Usp47, GluProRS, CG34348, P5CDh1, Rbp,
kek3, CG4686, su(sable), seq, eff, CG46244, sca, lncRNA:CR43857, dlg1, Coop, Hr39, CG15141, Efr, CG30269, Dscam4, Lmx1a, Pex10, Atg2, Hmt4-20, CG15117, CG9812, Spn55B, Parg, CstF64, asRNA:CR44962,
CG13698, CG8814, CG33474, CG3902, CG30283, Dus2, Trf2, gek, Cdc14, ics, msi, Myo10A, scny, emb, CG4766, CG8641, rtv, lncRNA:CR44146, Prp3, tRNA:Thr-CGT-1-2, tadr, ena, CG34056, Pdk1, CG30423,
ERR, PTPMT1, kmr, Amun, CG14567, Dll, CAP, CG43783, Hsp70Bb, Bicra, CG43736, CCHa1-R, lncRNA:CR44852, eyg, mir-4968, Srg3, nolo, Mal-A5, CG31111, pio, glo, lncRNA:CR43314, Spn28Dc, Bug22, AspRS,
EndoA, lncRNA:CR45223, Svil, rgn, snRNA:U6:96Ac, CG14100, CROT, CG34354, CG6983, l(1)G0320, lncRNA:CR45582, RpS5a, CG13895, mir-4978, rdgA, RNF220, sgl, RpS26, FBgn0265182, RNaseZ, CG13484, ATPsynC, MED14, CG34376, ash2,
Cyt-c1, PIG-M, CG12991, Cbs, cpx, CG32369, Ace, Sry-delta, RpL23A, Cpr72Ec, Hel25E, CG10126, Timp, Amph, EMC1, dati, subdued, CG7408, CG5355, Syn1, RpS16, tun, Ppcdc, RtGEF, scat,
CG14441, RagA-B, aurA, CG3107, CG2003, qtc, kay, asRNA:CR45305, lawc, kni, O-fut2, rho-6, nrv3, papi, CG5065, Hmx, CG7565, IP3K2, Dhit, Itgbn, kst, IntS6, out, Lpt, Ppa,
sut1, CG11658, CG31760, ush, dnr1, tal-1A, Su(var)2-HP2, fne, FBgn0284250, CG12384, FBgn0260388, CG32576, snRNA:U5:63BC, Rala, Afg3l2, tous, CG5390, CG9016, SNRPG, tei, Uhg4, Den1, Blimp-1, CG9717, CG31704,
Nlg4, Cyp4e1, GluRIA, Mnr, AsnS, Polr2J, ara, Pde11, St3, RanGAP, Ugt302C1, mRpL23, CG14036, barc, trh, TBC1d7, mir-282, CG32407, CG40191, CG12929, CG3700, CG16799, CG33155, sqd, sima,
MED25, Lar, asRNA:bsAS, MED15, GstE7, CG32137, dar1, NijA, TfIIS, CaMKII, wgn, Jupiter, HIPP1, Mmp2, MED10, CG42524, lbm, lncRNA:CR44904, Ugt316A1, mol, MFS18, CG13148, aralar1, wry, Atx2,
NAAT1, CG31103, Reg-2, RpL27, Aldh, DIP-gamma, tRNA:Thr-AGT-1-7, FBgn0260441, GstE8, Nup188, CG43051, MYPT-75D, crol, muskelin, CG34253, CG3860, Myo31DF, Shab, pkaap, CG10936, Bin1, pnt, Gmd, CG34288, Gip,
asRNA:CR45142, CG30273, Hex-A, Mical, CAH2, CG45092, CG31211, wdp, CG34409, CG7231, rhea, asRNA:CR44841, ksh, Trf4-1, amon, CG15544, RpS9, CG13506, SP1173, pk, Gycbeta100B, CG43110, Thor, Cdc37, olf413,
Sln, CG44422, CG14767, Su(Tpl), FASN1, PGRP-LE, Nt5b, betaTub97EF, Oscillin, Awh, sano, lncRNA:CR44499, Teh3, FBgn0028993, tal-3A, CG11529, E23, smp-30, Rbp6, CG4572, Acsl, Ntan1, CG10208, Gs2, CG32647,
ClC-a, dysc, lncRNA:CR45634, Kank, ND-MWFE, Gapdh1, snoRNA:Or-aca5, Lipt1, Naus, Alp12, lncRNA:CR44646, CG11151, CG13101, CG13893, IntS9, shf, Gr64a, CG14671, sei, Cow, CG17816, Cad87A, cora, Rab5, kek4,
tin, BomT3, CG9399, FeCH, B-H1, jumu, Kdm4B, lncRNA:CR44842, Bet3, CR15345, CG4991, bru3, CG10467, Imp, CG32204, FBgn0050497, CG9674, Fbxl7, MAPk-Ak2, Zfrp8, Cht2, FBgn0015393, hts, CG8539, Bacc,
pes, LanA, nec, SecS, lncRNA:CR45641, gpp, comm2, Pvr, CD98hc, Ac13E, asRNA:CR44169, CG32221, CG11710, mir-8, Shrm, Tbh, CG10348, spi, Ubi-p63E, CG42497, CLIP-190, Ugt35A1, Elp1, tj, Dscam1,
CG18265, Tmx3, Vsx1, tRNA:Thr-CGT-1-3, CG10431, Dysb, Aprt, mir-4973, CG6044, vir-1, CG5946, FBgn0265180, caup, caps, CG15628, btsz, CG14074, Idh, scramb2, CR45391, CG16959, Pu, mld, CG43707, lncRNA:Hsromega,
Pgant2, Fur1, CG6163, Prx2, eas, CG7675, Tailor, CG6761, brm, ZnT86D, ben, dpr11, Plap, amx, lncRNA:CR44679, Mtmr6, Art3, CG4360, asRNA:CR44181, Toll-9, Droj2, beat-Ic, galectin, COX7AL2, lbe,
lncRNA:CR44933, Hsc70-4, RpL12, Cyp6a9, Eglp4, snoRNA:Me28S-A774a, Ctr1B, FBgn0266421, GstT3, AMPdeam, RpL5, FBgn0259705, sncRNA:641, Rx, Lsd-2, SoxN, CG31287, lncRNA:CR45997, fray, SsRbeta, CG16903, lncRNA:CR43363, CG31223, MsR2, CG42379,
GNBP2, IntS12, CG8360, Pkc53E, OtopLc, asRNA:CR17025, par-6, CG10164, CG33178, beat-Va, mri, Srrm234, Taz, PGRP-LF, AP-1gamma, sbm, pzg, CG16700, CG10311, Glyp, UbcE2M, Oamb, CG15431, dan, Cyt-b5,
Swip-1, Mfe2, l(3)72Dn, stwl, CG42637, Nuak, hid, NFAT, tou, sktl, CG43740, bark, CG3021, Sms, CG32795, Octbeta3R, CG7737, PRL-1, asRNA:CR45396, QC, rux, CG4267, Rtca, Upf2, SpdS,
PIG-A, Tsp42Ei, chn, Teh2, lncRNA:CR45358, nAChRalpha2, CG9705, IntS4, fipi, Scsalpha2, lncRNA:CR45962, fd96Cb, Liprin-beta, MP1, CG8176, Epac, Abcd3, Sox102F, kis, drm, CG7378, Shc, CG5199, AnxB9, Scr,
Mrp5, kek2, FoxK, FBgn0261353, meng, Sfxn1-3, Mur2B, CG3634, lncRNA:CR43130, Cyp6v1, CG42795, FBgn0033075, ADD1, CG12075, bip1, Gasp, ftz-f1, phu, CG12730, Invadolysin, asRNA:CR46255, RpL15, lncRNA:CR45758, asRNA:CR45682, dpr14,
ppk22, Bem46, SLIRP2, dpr1, kcc, CG8132, CG43732, Sema2b, FBgn0052226, tfc, C3G, lncRNA:CR43651, CR33222, gro, trbl, Vps50, Dus3, Gtpx, lncRNA:CR34335, CG9171, NANS, imd, CG6424, CG2211, lncRNA:CR44651,
Prestin, Cad86C, CG32170, Ctns, MFS15, ASPP, CG31145, CG10947, cv-2, Synj, CASK, Teh4, sel, RhoGAP71E, AGO1, Kif3C, baz, Pde8, twin, trc, CG15822, Grx1, Vps28, CG32243, lncRNA:CR45793,
OtopLa, sog, Ktch, Nop17l, CG17111, Jabba, CG44838, Fer1HCH, Gbeta5, mars, CG11034, pre-mod(mdg4)-N, Dp1, dve, CG6765, Sas-4, bru2, SP555, CG42258, Reg-5, Membrin, CG10405, 5-HT7, lncRNA:CR44717, lncRNA:CR44339,
snoRNA:Me28S-A1322, Sgsh, levy, Gale, Nup205, Clk, Tudor-SN, phyl, Set8, CG14292, Corin, Deaf1, CG6959, lncRNA:CR43641, Cyp317a1, CG3609, Rgk1, for, Vajk2, CG3919, E(spl)m2-BFM, CG17027, CG12909, asRNA:CR46082, asRNA:CR44996,
Cyp6a13, Dpit47, Gyf, CG13398, santa-maria, CG3651, Itpr, asRNA:CR44018, lola, Rtel1, Spn42Da, FBgn0261014, CG32590, Hs3st-A, AMPKalpha, tRNA:Ser-TGA-2-1, Tsf2, CG3792, snoRNA:Me18S-C419, rn, IRSp53, Srp68, pnut, CG2100, sprt,
CG9577, vari, Tmhs, Taf8, CG1492, mir-4985, CG4286, Syx13, Grp170, lig, CG2889, Cad88C, TppII, CG11883, CG9782, PIG-Q, CG10747, snoRNA:Me28S-A774b, CG42360, CG4666, ppk29, l(2)34Fd, CG14591, slv, mRpL47,
nAChRbeta2, aay, Abca3, RpL10Ab, CG17270, S6KL, ssp6, Ac76E, Mrm2, Mef2, Hph, CG6225, Vml, beat-IV, Stacl, CG9663, Glyat, mub, Mtr4, Rab26, lncRNA:CR45916, dpy, Sin3A, CG4338, eEF1gamma,
CG17652, CG8910, grn, obst-B, Cpr, Sgf29, CG3961, CG6287, Syx6, lncRNA:CR44805, mir-305, CG7488, Pits, KrT95D, CG15236, mir-4981, asRNA:CR45612, lncRNA:CR44096, tipE, sns, lncRNA:CR45463, tRNA:Ile-AAT-2-1Psi, mir-966, CG31998, asRNA:CR43257,
Myo95E, Gyc76C, CG2841, bbg, CG42450, pico, CG12769, CG31869, CG6094, l(2)gd1, BomBc3, CG32512, RpS15Aa, Arc2, CG3386, rau, CG13531, Hsp68, Fife, CG5180, ft, knrl, lncRNA:CR45650, CG34310, nocte,
CG1635, corolla, RhoGEF3, 5-HT1A, Tollo, lncRNA:CR32657, Eip78C, Tg, ced-6, CG2310, RpL41, CG32017, FBgn0285962, CG6805, GstE10, Gdh, CG17683, snoRNA:Me18S-C1096, CG10462, CG9588, FBgn0086082, CG42673, Brca2, Snx21, osp,
hdly, Bruce, tamo, ND-B17, Spn43Aa, CG11241, Lk6, CG4972, CG6833, CG2816, CG11069, heph, Rbp1, Cipc, NC2alpha, Smg5, CG2921, Hacl, FBgn0037636, beat-VII, PPP4R2r, RpL17, eEF2, CG7272, CG7974,
Rbfox1, CG32486, FER, CG42238, eIF4A, Cyp18a1, CG9806, lncRNA:CR43878, CG30472, CG3625, CG12541, Prx6b, BicD, mfas, Ankle2, lncRNA:CR46094, Sema1a, Tsf3, koi, CG12643, Pyroxd1, disco, CG3097, CG41128, Lrch,
mrj, RYBP, snoRNA:Me28S-G3253, frc, Nrt, Nf-YB, CG31075, heca, CG43219, dpr12, ptc, jing, Tbp, X11Lbeta, par-1, GstE3, His2Av, TH1, Plp, trv, robo1, Cdk12, Irc, cher, Shmt,
GstO3, ttv, CG15046, U2af50, Acn, Fbxl4, NLaz, EMRE, SIFaR, cana, ebd1, lncRNA:CR45355, pain, CG9010, danr, scyl, dsd, Lam, CtsL4, CG13204, Dgk, Syt12, geko, CG6204, Dip-B,
Chchd2, E(spl)mbeta-HLH, nemy, Tina-1, tna, Agpat4, Teh1, lilli, Rnp4F, CanB, CG9586, CG12071, CG9920, CG2906, CG30183, fand, Rac2, Sema1b, CG9849, Psc, Acbp2, CG42674, RpL23, asRNA:CR44989, CG43163,
cact, CG8441, ro, eEF1alpha1, Nipped-A, CG43845, Ccdc114, asRNA:CR45951, FBgn0086031, Cngl, RpL7A, CG2909, BORCS6, CG11638, bin3, Idh3b, Aef1, Ptp69D, MED19, Wdr24, Mkk4, Btk, CG7778, wapl, tRNA:Ala-CGC-1-2,
FBgn0027341, CG13293, CG13004, fog, lncRNA:CR45312, aspr, Reph, moody, tRNA:Tyr-GTA-1-8, CG1927, Vdup1, mRpS26, orb2, retn, ss, CG10165, skd, CkIIbeta, Vps39, tsr, oxt, SMC6, CG9945, PGRP-LC, mRpL43,
Dhpr, mtgo, Cirl, msps, Ncc69, CG13516, ETHR, ball, ps, Arl1, dpp, Npc2a, MAN1, tRNA:Lys-TTT-2-1, ImpL2, lncRNA:CR45564, Corp, CG16721, spri, mRpL53, mIF2, kn, igl, wmd, CG4949,
Tl, Pur-alpha, EMC7, Gfrl, mir-4962, CG8026, Jheh2, lncRNA:CR46085, sdt, Sec61alpha, lncRNA:CR45552, Mic26-27, sturkopf, CG42322, CG10089, Dro, CG11076, CG8870, CG5541, sd, CG1275, Ggamma30A, lncRNA:CR46257, upd3, beta'COP,
CG33947, cpo, CG7386, Cyp12b2, chrb, Sb, vvl, roq, CG31140, Trxr1, lncRNA:CR46003, CG9154, snRNA:U4:39B, stet, KP78b, Frq1, CG3301, Sesn, row, brk, Nmda1, Mettl3, Btnd, CG43102, CG1146,
vg, ATbp, 140up, CG8500, PAPLA1, Pex1, CG17544, corn, LamC, pcs, cindr, CAH7, ArfGAP3, Ifrd1, Ilp8, PIG-K, stv, Tob, CG13326, Cyp6a23, Cp190, asRNA:CR44293, CG15172, Polr2H, CG4294,
RabX1, Pli, RyR, AcCoAS, Gbp2, cad, beat-IIIb, nkd, Mctp, loco, RpL37-1, CG32944, Hs2st, CG4239, CG40045, CG14778, Moe, mam, lncRNA:CR45400, CG7579, Acox3, CG7322, Pgant1, lectin-24A, CG12241,
CG4842, idc, RhoL, D, CG1764, CG13631, CG5346, CG32645, fru, CG13676, mRpS21, Spn43Ad, bab2, Dif, in, hry, HDAC1, Lnk, Cad74A, lncRNA:CR45054, Pgk, CG30345, flw, GstE11, CG17364,
Mppe, CG15706, Tpst, milt, CG9147, Mau2, dikar, CG5535, CG15160, asRNA:CR42547, brat, CG9114, stac, CR43688, elB, Set2, fok, Atu, CG17746, mrt, snu, CG12895, Kr-h2, anne, Prp16,
AnxB11, GstD9, metro, CG3655, Cds, Cyp6a16, CG32161, CCT2, Chi, Hr38, bdg, CG6136, Desat1, wake, fz2, LanB2, lncRNA:let7C, MtnA, ND-24, Fas3, Drsl6, chinmo, CG14118, 2mit, CG11961,
Nacalpha, FBgn0259700, beat-Ia, Hydr2, CG7458, nAChRalpha1, lncRNA:CR45805, Cerk, CG13220, sm, Jasper, asRNA:CR45868, Fic, CG9467, Vsx2, Gs1, Mhcl, CAHbeta, asRNA:CR46055, CG6293, Plc21C, pdm3, ogre, Dso1, CG14450,
tws, tim, lncRNA:CR32111, Mec2, CG33298, beat-Vc, lncRNA:CR44773
